Organism: Drosophila melanogaster
Source: Alliance of Genome Resources disease annotations
Evidence codes: IEA electronic annotation

Associated genes (1):
- Ass (Argininosuccinate synthase): implicated via orthology, IEA based on ASS1 (Hsa)

Disease: classic citrullinemia
A citrullinemia that has material basis in homozygous or compound heterozygous mutation in the ASS1 gene, which encodes argininosuccinate synthetase, on chromosome 9q34.
Identifier: DOID:0070340
Synonyms: argininosuccinate synthase deficiency disease; argininosuccinate synthetase deficiencies; Argininosuccinate Synthetase Deficiency; ASS1-RELATED DISORDER; ASS deficiencies; ASS Deficiency
Parent terms: is a citrullinemia
